Organism: Homo sapiens
Source: miEAA, miRWalk Diseases mature

microRNAs (17):
hsa-miR-1-3p hsa-miR-122-5p hsa-miR-125b-5p hsa-miR-140-5p hsa-miR-145-5p hsa-miR-181a-5p hsa-miR-181b-5p hsa-miR-181c-5p hsa-miR-181d-5p hsa-miR-216a-5p hsa-miR-217-5p hsa-miR-221-3p hsa-miR-222-3p hsa-miR-26a-5p hsa-miR-29a-3p hsa-miR-375-3p hsa-miR-483-3p

microRNA set: Liver Neoplasms
